Organism: Homo sapiens
Source: DisGeNET, all sources
Class: Disease or Syndrome

Score 0.3 or more (1):
PMP22

Score 0.1 to 0.3 (2):
MPZ, RNMT

Score below 0.1, mostly text-mined (20):
PXMP2 GJB1 KIF1B MAD2L1BP LITAF LOC105943586 AR COX10 EGR2 GLB1 MBP S100A10 ENDOU ARHGEF10 MFN2 RAI1 LY96 REEP1 EXOSC6 LOC105943587

Disease: Hereditary liability to pressure palsies
UMLS: C0393814
